Compound: Quisqualate
Species: Homo sapiens
Database: DSigDB
Evidence: Therapeutic Target Database

Inhibitor (8):
FOLH1, GRIK1, GRM1, GRM2, GRM3, GRM5, GRM7, GRM8
